# 3'(2'),5'-bisphosphate nucleotidase activity

Organism: Arabidopsis thaliana
Source: Gene Ontology annotations
Aspect: molecular function
Evidence codes: IBA biological aspect of ancestor; IDA direct assay; IEA electronic annotation; ISS sequence or structural similarity

Catalysis of the reaction: adenosine 3',5'-bisphosphate + H2O = adenosine 5'-phosphate + phosphate.

Genes annotated directly (6):
- AT4G05090 (Inositol monophosphatase family protein): enables, IEA; ISS; IBA
- AT5G09290 (Inositol monophosphatase family protein): enables, IEA; ISS; IBA
- AT5G63990 (Inositol monophosphatase family protein): enables, IEA; ISS; IBA
- HL (HAL2-like protein): enables, IDA PMID:10205895; IEA; IBA
- SAL1 (SAL1 phosphatase-like protein): enables, IDA PMID:20053710; IDA PMID:27432987; IDA PMID:8721754; IEA; 1 more
- SAL2 (Inositol monophosphatase family protein): enables, IDA PMID:10205895; IEA; IBA

Identifier: GO:0008441
Synonyms: 3'(2'),5' bisphosphate nucleotidase activity
Parent terms: is a nucleotidase activity
